Relations of Homo sapiens BRCC3 in curated interaction databases, through Pathway Commons

BRCC3 interacts with ABRAXAS1 (IntAct/DIP/BioGRID) [PMID 18077395, 19261746, 19261748, 19261749, 19615732, 20656689 and 5 more]; ABRAXAS2 (IntAct/BioGRID) [PMID 19615732, 20032457, 20656690, 21282113, 22863883, 24075985 and 9 more]; ANKRD11 (IntAct/BioGRID) [PMID 32296183]; ATF2 (BIND) [PMID 15546613]; ATP5PO (IntAct/BioGRID) [PMID 19615732]; AURKA (BioGRID) [PMID 33669244]; BABAM1 (IntAct/BioGRID) [PMID 19261746, 19261748, 19261749, 19615732, 20032457, 21282113 and 5 more]; BABAM2 (IntAct/BioGRID) [PMID 14636569, 17353931, 19261746, 19261748, 19261749, 19615732 and 6 more]; BACH1 (IntAct) [PMID 35914814]; BAG6 (IntAct) [PMID 19615732]; BARD1 (BioGRID) [PMID 14636569, 17525341, 17664283]; BAZ1A (BioGRID) [PMID 35831314]; BRAP (BioGRID) [PMID 35831314]; BRCA1 (IntAct/DIP/BioGRID/HPRD) [PMID 14636569, 17664283, 19202061, 19305427, 22990118, 25184681 and 3 more]; BRCA2 (BioGRID) [PMID 14636569, 17664283]; BRIP1 (BioGRID) [PMID 17664283]; C2orf73 (BioGRID) [PMID 33961781]; C9orf85 (BioGRID) [PMID 33961781]; CAND1 (IntAct/BioGRID) [PMID 19615732, 35831314]; CBL (BioGRID) [PMID 36470425]; CCDC6 (BioGRID) [PMID 22863883]; CD2AP (BioGRID) [PMID 22863883]; CDK5 (BioGRID) [PMID 31787240]; CENPA (IntAct/BioGRID) [PMID 26496610]; CFTR (IntAct) [PMID 36012204].
BRCC3 interacts with COPS5 (BioGRID) [PMID 19214193]; CRBN (BioGRID) [PMID 24292625]; CTCF (BIND) [PMID 15669143]; CTNNB1 (BioGRID) [PMID 30323974]; CUL3 (BioGRID) [PMID 35563538]; DDOST (IntAct/BioGRID) [PMID 19615732]; DEF6 (IntAct/BioGRID) [PMID 26186194, 28514442, 33961781]; DNAJC25 (BioGRID) [PMID 33961781]; DNAL4 (BioGRID) [PMID 33961781]; DRAP1 (BioGRID) [PMID 35831314]; E2F1 (BIND) [PMID 11799066, 11799067]; E2F2 (BIND) [PMID 11799066]; E2F3 (BIND) [PMID 11799066]; E2F4 (BIND) [PMID 11799066, 11799067, 15525513, 15782160]; E2F5 (IntAct/BioGRID) [PMID 19615732]; EGLN3 (BioGRID) [PMID 26972000]; ESR2 (BioGRID) [PMID 29509190]; EXOC8 (IntAct/BioGRID) [PMID 19615732]; FAF1 (BioGRID) [PMID 35831314]; FANCA (BioGRID) [PMID 28215707]; FANCG (BioGRID) [PMID 25132264]; FBXO7 (BioGRID) [PMID 35831314]; GPHN (BioGRID) [PMID 22863883]; GRB2 (BioGRID) [PMID 19380743]; H3-3A (BIND) [PMID 15669143].
BRCC3 interacts with H3-3B (BIND) [PMID 15669143]; H4C1 (BioGRID) [PMID 30804502]; H4C11 (BioGRID) [PMID 30804502]; H4C12 (BioGRID) [PMID 30804502]; H4C13 (BioGRID) [PMID 30804502]; H4C14 (BioGRID) [PMID 30804502]; H4C15 (BioGRID) [PMID 30804502]; H4C16 (BioGRID) [PMID 30804502]; H4C2 (BioGRID) [PMID 30804502]; H4C3 (BioGRID) [PMID 30804502]; H4C4 (BioGRID) [PMID 30804502]; H4C5 (BioGRID) [PMID 30804502]; H4C6 (BioGRID) [PMID 30804502]; H4C8 (BioGRID) [PMID 30804502]; H4C9 (BioGRID) [PMID 30804502]; HDAC1 (BioGRID) [PMID 22863883]; HERC5 (BioGRID) [PMID 35671810]; HNRNPH1 (BioGRID) [PMID 26760575]; HNRNPR (BioGRID) [PMID 22863883]; HSPA1A (BioGRID) [PMID 32687490]; HSPA1B (BioGRID) [PMID 32687490]; HSPA7 (BioGRID) [PMID 32687490]; HUWE1 (BioGRID) [PMID 22863883]; IFNAR1 (BioGRID) [PMID 24075985]; ITSN1 (IntAct) [PMID 35914814].
BRCC3 interacts with JUN (BIND) [PMID 15546613]; JUNB (BioGRID) [PMID 33961781]; LARP7 (BioGRID) [PMID 22863883]; MCM2 (IntAct/BioGRID) [PMID 19615732]; MDC1 (IntAct/BioGRID) [PMID 22990118, 29656893]; MRPL1 (IntAct/BioGRID) [PMID 26496610]; MSH6 (BioGRID) [PMID 35831314]; MTA2 (BioGRID) [PMID 22863883]; NDUFA10 (IntAct/BioGRID) [PMID 19615732]; NLRP3 (BioGRID) [PMID 30787184, 31866999, 32941940, 34615873]; NR3C1 (BioGRID) [PMID 22863883]; NUCKS1 (BioGRID) [PMID 35831314]; NUMA1 (BioGRID) [PMID 26195665]; ODF2 (IntAct) [PMID 35709258]; PAXIP1 (BioGRID) [PMID 22990118]; PML (BioGRID) [PMID 34795231]; POLR2A (BIND) [PMID 15899964]; POT1 (BioGRID) [PMID 35831314]; PPP1CC (BioGRID) [PMID 30344098]; PPP4R2 (BioGRID) [PMID 35831314]; PPP4R3A (BioGRID) [PMID 22863883]; RABEP2 (BioGRID) [PMID 22863883]; RABL6 (BioGRID) [PMID 35831314]; RAD51 (BioGRID) [PMID 14636569]; RAF1 (BioGRID) [PMID 36244648].
BRCC3 interacts with RBL1 (BIND) [PMID 11799066]; RBL2 (BIND) [PMID 11799066, 15525513]; RECQL4 (BioGRID) [PMID 29229926]; RNF166 (BioGRID) [PMID 33961781]; RNF20 (BioGRID) [PMID 35831314]; RNF40 (BioGRID) [PMID 35831314]; SF3A1 (BioGRID) [PMID 22863883]; SHC1 (IntAct/BioGRID) [PMID 31980649]; SHMT2 (IntAct/BioGRID) [PMID 19615732, 28514442, 31253574, 33961781]; SMARCD1 (BioGRID) [PMID 26186194]; SNAI1 (BioGRID) [PMID 31911859]; SNAPC5 (IntAct/BioGRID/HPRD) [PMID 16189514]; SNX27 (BioGRID) [PMID 34315543]; SPAG9 (BioGRID) [PMID 22863883]; STUB1 (BioGRID) [PMID 35831314]; SUMO2 (BioGRID) [PMID 22689573, 23211528]; SUPT16H (IntAct/BioGRID) [PMID 19615732]; TAF1 (BIND) [PMID 15899964]; TFDP3 (BioGRID) [PMID 26186194, 33961781]; TFPT (BioGRID) [PMID 33961781]; TGOLN2 (BioGRID) [PMID 35696571]; TIPARP (BioGRID) [PMID 35439318]; TNIK (IntAct) [PMID 31413325]; TNS1 (IntAct/BioGRID) [PMID 27880917]; TNS2 (BioGRID) [PMID 28675297].
BRCC3 interacts with TP53 (IntAct/BioGRID) [PMID 14636569, 27229929]; TP53BP1 (IntAct/BioGRID) [PMID 29656893]; TRAF2 (BioGRID) [PMID 35831314]; TRIM14 (BioGRID) [PMID 29053956]; TRIM28 (BioGRID) [PMID 22863883]; TRIM50 (BioGRID) [PMID 36178239]; TRIM67 (BioGRID) [PMID 36215168]; UBC (IntAct/BioGRID) [PMID 19202061, 19214193, 19261749, 28190767, 34642328, 35938958 and 1 more]; UBE2D1 (BioGRID) [PMID 14636569]; UBE2E1 (BioGRID) [PMID 35831314]; UBL4B (BioGRID) [PMID 33961781]; UIMC1 (IntAct/DIP/BioGRID) [PMID 17525341, 18077395, 19015238, 19202061, 19261746, 19261748 and 8 more]; USP7 (IntAct/BioGRID) [PMID 19615732]; UVRAG (IntAct/BioGRID) [PMID 20562859, 30686098]; VCP (BioGRID) [PMID 29540532]; WDHD1 (BioGRID) [PMID 22863883]; WWP1 (BioGRID) [PMID 31340145]; WWP2 (BioGRID) [PMID 25071155, 31048545, 33107021]; YWHAG (IntAct/BioGRID) [PMID 36931259]; YWHAH (IntAct/BioGRID) [PMID 36931259]; ZRANB1 (BioGRID) [PMID 35944360].
BRCC3 is in a complex with BABAM2 (IntAct/CORUM) [PMID 12442171, 12485996, 14636569, 14681455, 16707425, 24832651]; BARD1 (IntAct) [PMID 12442171, 12485996, 14636569, 14681455, 16707425, 24832651]; BRCA1 (IntAct/CORUM) [PMID 12442171, 12485996, 14636569, 14681455, 16707425, 24832651]; BRCA2 (IntAct/CORUM) [PMID 12442171, 12485996, 14636569, 14681455, 16707425, 24832651]; RAD51 (IntAct/CORUM) [PMID 12442171, 12485996, 14636569, 14681455, 16707425, 24832651].